# lymphocytic leukemia cell

Organism: Homo sapiens
Source: Harmonizome dataset TISSUES Curated Tissue Protein Expression Evidence Scores
Set type: tissue
Association: protein-tissue associations by integrating evidence from manual literature curation
Measurement: association by literature curation

Leukemia cell of either of two types marked by an abnormal increase in the number of white blood cells (as lymphocytes) which accumulate in bone marrow, lymphoid tissue (as of the lymph nodes and spleen), and circulating blood. (BRENDA Tissue and Enzyme Source Ontology, BTO_0000744)

Genes (2164):
IKZF1 OSTF1 BCL2L11 TAF7 CD247 STRN4 HDAC2 SLC3A2 BRWD1 HELB DSG2 PFKP SKA3 INPP5F DNAJC17 VPS50 NADK PGM1 SNX5 ATRX CDC37L1 C19orf47 TARDBP PDE11A TTLL4
CLDN12 CPSF7 UBXN2B POLDIP3 EBAG9 BCAS3 HECA THEMIS BCCIP TTC7A ANAPC4 RCOR1 SPAST SIK2 ATP7A LIMA1 STPG1 TRMT61A KMT2B ST6GAL1 E2F1 DNAAF2 BRAT1 NT5C MACF1
RBM10 CHMP3 JADE1 SETBP1 NUP205 NUFIP2 GTPBP1 ADAR SNAPIN ABCC4 KANK1 SF3B1 TRAC PRRC2A SLC9A1 TSR3 RNF168 POC5 TLE1 EML4 TCOF1 NCAPD2 MARCKSL1 EZH2 NFKB1
MANF TPD52L2 TBC1D10A MLKL MAT2B HSP90AA1 H4C8 ARHGAP45 LARP4B TCF3 PRKAB1 PARP1 SMC3 RNF20 RAB11FIP5 PRRC2B NARS1 LARP1 SYNE2 MATK EIF3D CEBPZ RB1CC1 MICAL3 RPTOR
TYMS BAHD1 LNPK IWS1 KDM4B PGK2 CLASP2 EIF3A CKAP5 TBC1D4 PRPF31 PSMA3 EEF1D SP110 NCBP2 GGT1 TPR CASC3 ICAM1 CLN3 IGF2R APC SLAMF6 NOTCH2 TAB1
CRYBG1 SPICE1 PPP1R35 RRP12 RIOK2 CD3E ITK CACNA1I SMARCA5 KANSL1 L3MBTL3 NTRK1 LAS1L NT5E LEMD3 DGCR8 DNM2 CD2AP SAFB HTT TMED1 ESYT1 TUBGCP3 PRKAR1A IBTK
CBFA2T2 SLC39A6 RGCC UBA5 CSTF3 SRSF11 TRAM1 FKBP1A RPS6KB1 NUSAP1 RBBP6 ARAF FCHO1 DDI2 DSP NCK2 SUPT20H ARMCX3 COG6 EIF4EBP2 PSMD1 SIPA1L2 PGRMC1 PI4KB FBXO38
LEF1 FNBP4 CCNL1 GYS1 BRCA1 AMPD3 HDAC9 SIT1 RPL26L1 DDX46 GPS1 PLEKHA5 CENPU PAK4 ATG4B DCAF6 TENM4 HNRNPD ARSK RANBP1 ITGA4 BCL7A OTUD5 EXOSC9 SSRP1
PPP1R2 GRAP2 EP400 DENND4C DENND4A EIF4G3 CDC25B IVNS1ABP RBM34 TUBB6 FOXO3 NIFK EIF2B5 LAMTOR1 PSRC1 HMGXB4 NASP RGS14 PARG FAM169A FAM13A RIC1 EIF2B4 N4BP2 GTF3C3
KDM5C NCOR2 ACD FRAS1 TXLNA TXLNG NFATC4 HLTF IFI16 TLK2 SRPK1 CD3G CDCA7L MAST2 EPB41L2 RBM5 CD44 RALGAPB SIMC1 FNIP1 NDUFB2 BLVRA PARD6A KLC2 PTPRK
FOXK1 BAZ2A CD82 H4C1 ELMO1 MTCL1 RBMXL1 ANKHD1 UGGT2 STXBP5 SEPTIN9 NOP14 MCM6 SAP30BP SPATS2 MRTFA RRM2 ENGASE PHRF1 LMTK2 NUCB2 TESPA1 TBC1D15 SLK FARP2
PRKAR2B SPATA2 PJA1 EIF4G1 CACNA2D2 INCENP PON3 NCAPH NIPAL3 AGFG1 NEDD9 PDS5A AAK1 GTF3C4 MDP1 CRAMP1 SPN TMX1 PIK3C2A SRRM2 MYDGF ALS2 TERF2IP SUGP1 DYNC1I1
TGM3 SPRY2 SAMD4B TP53BP1 GTPBP4 EIF3G GUK1 ATP5ME SH3BGRL3 ARHGAP17 SH3BP1 CBX8 AIDA PPP1R18 LMNB1 PHF20 ROBO3 IGKV5-2 AKAP8 SYNE1 RAPGEF1 MAP3K11 ILF3 VIRMA ETV3
CLCN7 OCIAD1 FUBP3 SAP30 CD47 KPNA2 ADD3 POLM INSR OGFR RBM39 KSR1 ATF7IP SF3A3 PRR12 CRTC2 ITGAV ACAP2 PUM1 ARPP21 ABL1 RPS6KB2 CCDC9 PRDM10 KIF22
KCNAB2 SF1 CDC40 SLC2A1 CRKL ANAPC1 SKAP1 RFX7 NOA1 LDHB SYMPK RAMAC DNAJC2 AHNAK H4C11 SMAP2 SLA TAF6 SETD1B RSF1 LIG1 TSC22D1 IQSEC1 TMOD3 BRIP1
SMC5 ARAP1 AKAP13 PSMC1 ADGRE5 SUPT7L GAPDH MAP3K2 INO80 NUP210 PJA2 ICAM2 PARN HCLS1 PNN MRE11 ARHGAP35 CTNNB1 NUP88 EP300 STMN1 HNRNPH1 CDR2 LRRC47 C1orf174
KIF23 CDK5RAP2 RPRD2 SHCBP1 LY9 CDS2 GRIPAP1 C1orf35 TSC1 HRNR RBM8A RBMX PCYT1A SNX1 ASXL1 TBC1D22A MAML1 LDHA GCH1 MECP2 VSIR MRGBP SAFB2 FUNDC2 NCSTN
ARHGEF1 SAC3D1 COG3 EMB SLC44A2 FANCE PKN2 SART1 DHX36 F5 CSPP1 ARMC1 SRFBP1 DBNL DHX34 SLC38A2 NELFB RAD23B DYNC1I2 LAT ATRIP HLA-E TP53RK FAF1 PRKCD
JMJD1C SSH2 RPS6KA3 OSTM1 OSBPL11 TWF1 PELO HP1BP3 ESF1 CCDC6 SLC7A1 GLCCI1 MELK NKTR PPP2R5E BRAF KPNA3 ARFGAP1 FAM171A2 ANKS6 DOK2 NACC1 MAPK6 DDX55 BIN2
DUS3L DIP2B KNL1 PHLDB2 NF1 COPS7B FOXC1 HNRNPDL MYNN EMC1 SNX16 HYOU1 CDK17 DNAJC21 RPL22L1 CCT8 TMEM131L DCAF8 PTPN23 HERC1 RANBP3 RTN4 TLK1 H4C16 SNIP1
HELZ PDZD8 CACYBP ARFGEF1 GOLGA8B LCP2 HIPK1 CCNE2 DNAJC5 IRS1 EHMT2 SURF2 ANKRD17 COPB2 MTSS2 SPAG5 RAD9A ARHGAP39 BABAM1 TANC2 DNTTIP2 RRP8 MEX3B KDM2A IPO5
POLR2A UBA1 KAT6A AEBP2 OXR1 FIP1L1 DNM1L CAPN7 MAFK HDLBP ARHGEF12 MTUS1 GIGYF1 SAP30L HMGCS1 PBRM1 RAET1G HTATSF1 TJP3 EHBP1 G3BP1 CEP162 SF3A1 LRRFIP1 DCLRE1C
KLF12 TLE3 IGF2BP2 SCAMP3 E4F1 FAM114A2 ADA ELF2 LTV1 GAK CD7 EHD1 TNPO3 JAKMIP1 DBF4 MAP1S ACAA1 PPP1R14B EXOC1 CAMK4 RRN3 SON IRF2BP2 PDCD11 STUB1
NSMCE2 SKI UBXN7 CNKSR2 PAPOLG CDCA5 THRAP3 TXN2 EPRS1 RBM6 MEN1 TOP2A SENP3 ANTXR1 KDM6A HCFC1 PPIG GGA1 HAUS6 NCAPG CTR9 NOL9 RANBP10 BSG LARP7
PPFIA3 GPHN SYNJ2 EPS15L1 MED1 ITPKB PDAP1 FOXJ2 PCBP1 KDM1A DBN1 NEDD4 PAK1 PLXNB2 NCOA7 NONO C9orf78 SIK3 CADM1 CARMIL1 HMGA1 HNRNPH3 MVB12A SUV39H1 MIGA2
MPHOSPH6 BRF1 KMT2A MBD2 MFSD6 NCAPH2 RAD21 SMARCA4 MYSM1 CPSF1 SMARCAD1 FUNDC1 AGTPBP1 CCND3 GCN1 BOK STK17B TAF9 DLST AKT2 RNF208 ALDOA APEH HEXIM1 ARHGAP30
CRTC3 CAMSAP1 ELF4 PPM1A BIN1 SMARCC2 ARMC10 AP1AR FOS EIF6 SLC39A3 MIER1 GTF3C2 TSFM SLC35F2 ACLY GTF3C1 HOMEZ PPID EGR2 CLN6 PDS5B CCDC28B CDT1 SLC2A4
DAGLB MYO18B KTI12 MORC2 MED24 PRKAA1 NAGK PTPRE RAF1 ERF GPSM3 RPL17 SORT1 ANKS1A ARID3B SYK PHF3 TET2 STIM1 CANX SSBP1 CDV3 MAPK3 FBXW9 RBBP8
SP3 PRKCQ TSC22D4 NBEAL2 NELFE GRB2 STK38 TFG RSBN1L PPAN-P2RY11 UBR2 TMCC1 TAMALIN EML3 RELB CPEB1 CREBBP ESPL1 DHX30 TBC1D10C ICAM5 AHCTF1 STXBP3 GBP1 ATXN2
CLTC CABLES2 PDLIM2 RFX1 SLC6A6 EGR1 RBM4 DMAP1 EDC3 DDX54 CD38 SHTN1 PRPF40A ATP1A1 FLOT1 RETREG2 TAF15 RPL37 FKBP10 TBC1D25 MAVS MCM3AP UBL4A TFEB FOXJ3
CEP170B SIRPG PI4KA BLOC1S3 GTSE1 CSNK1E LCP1 ATAD2 MACO1 DDX59 CASKIN2 CCNH DCAF10 ERC1 FRY BAZ1B CALM3 DOT1L NEK7 BATF3 LEO1 RNH1 SPAG9 EAPP PRNP
GALNT5 NEO1 C2CD2L RALBP1 PHC2 ODF2 PRKACA CTPS1 H3-3A GMEB2 NCOA3 LRRFIP2 NSL1 MAP3K12 EFHD2 CHCHD3 CDK2 ROCK1 BAG4 GATAD2A H4C9 PUM2 ARID3A ATP1B1 TMPO
LAIR1 ARVCF TEX2 TGS1 NUP160 CENPT ADAMTS18 NUP188 CHD8 OIP5 H4C12 PPM1D APBA1 SMG9 SMC1A STIL STT3B GAS7 STK4 CARD11 MAP4 RPS2 CCDC14 RUNX1 TFDP1
TAOK1 PRKAR2A PPM1G ATAD5 H4C3 SLC5A10 POLR3E LIPE CLUH STARD3NL ANTXR2 POM121 SNTB1 MMACHC PNISR ELF1 NCOA2 KLF16 NDC1 RASGRP4 MYBL2 NCK1 LRWD1 BET1L TOP2B
POM121C RNF8 SFR1 PDCD5 FAM133B TICRR BRD9 GIMAP5 SNAPC4 ASPM PRMT3 PAX5 AKNA TBCB ADI1 REV3L EMSY CCDC88C HIVEP2 CALM1 MPHOSPH9 EMD PAGR1 GORASP1 PPP1R13L
EIF4B PTPRB FLII HEATR6 KIF1B DIAPH1 CTU2 RSL1D1 EIF4EBP1 ATG3 TUBA1C INTS10 ATF2 MORC3 CHERP TWF2 TTF1 HNRNPA3 PANK1 ALB NUMA1 HSPA8 DTNBP1 MKNK2 MAP7D1
NUP98 CHD3 ENPP1 MTA2 CEP170 RRP1B MYBBP1A PRKAR1B TM9SF3 RUNX1T1 ARID1A SENP7 GOPC ADARB1 EIF4H RNF139 DCTN2 KCTD12 TMEM179B TOMM20 ECE1 PPP4R3A ERBIN PHKA1 RPS6KA5
ARHGEF7 TRIP12 BCLAF1 MAP4K2 MARF1 CLPP LPXN PRR11 DTD1 SNRPA1 GINS2 OTUD4 NAB2 CBX5 TRIM28 SMC6 EEF2K ARHGAP11A SFSWAP STX7 UBAP2L SLC12A7 JPT1 MDC1 AATF
R3HDM1 PRKAB2 PACSIN3 NPTN EIF5B TAPT1 SNX17 BRPF3 RBL2 IL1RAP UFD1 REPS1 MBD1 MTMR2 BTN3A3 GTF2F1 SYNRG MAPK1 RPP38 ICE1 PEBP1 LARP4 DENND1A CD1D ITSN1
RPS17 MCRS1 RAP1GAP PAX2 PAXBP1 SYDE2 RPP30 NUP153 NAP1L4 INO80B CDK12 CHD4 SUN2 MACROH2A1 LUC7L PTPRCAP STAM2 FXR2 SSBP3 NOP2 UHRF1 NSRP1 NACA PCNT MIOS
SERBP1 PTPN6 TNRC6B ECT2 CEP41 RPS8 H4C15 PML AGAP2 INPP4A AKAP9 DPF2 ITGB2 MAP7D3 SMC4 PEX1 DNAJC9 MBP GPKOW ESYT2 NUP214 DMXL2 BAD FNIP2 GMIP
LAMA5 TBC1D10B DYRK1A ATP2A2 RNF113A GRSF1 EHBP1L1 GATA3 RAVER1 TMEM245 ATP13A3 ITSN2 BLM KLC4 MCM10 RABL6 NUMB PFKFB2 SLC1A4 ENO1 RPS7 HNRNPM DEPDC1B LRFN1 MTRES1
SUPT6H PDE4A FGF16 PSD4 RBL1 NPHP3 PCM1 SF3B2 CDC16 SESN1 BARD1 FAM234B SIPA1L3 STAT1 PCIF1 SCML2 TMX2 MAP3K7 SCAF1 TNRC18 TACC3 KHDRBS1 PUS7 FAM8A1 PANK2
RCC2 SERINC1 NELFA TOM1L1 CSTF2 AKAP1 DEF6 MYADM RREB1 FERMT3 CCT3 NUCLEOLIN DENND1B FUBP1 PIP4P2 GOLGA8A ATXN2L SCD TENT2 CHMP7 PDCD4 GPBP1L1 PRDX4 MARK3 SEC31A
RABEP1 MLH1 H4C2 DAXX BOD1L1 PLCL2 PSEN1 FAM234A LCK FOXN3 UBAP2 DNAJA2 BTN3A2 H1-10 DMTN ABRAXAS2 CAP1 PIAS1 GATAD2B KAT5 N4BP1 SNORA25 CIC ARHGAP15 UBE3A
CHAF1B BPTF ERI1 LSP1 SNX29 TAL1 CLK3 CCDC88B EIF4ENIF1 TIMELESS CEP72 SLC22A5 TNRC6A GPI PLCG2 NEK9 PLXNA1 SRSF6 RNF14 KMT5C SCRIB PALB2 UBN1 CDC42EP4 EIF5
H3C14 FAT1 KIF13B CCDC137 JADE3 RYBP IQCE LZTS1 ICE2 DTL MYCBP2 KPNA1 SRSF2 ARHGAP4 OSBPL3 LPIN1 SMN2 ADGRL1 NUP62 ANKRD13D PHF14 LASP1 SNX15 DOCK10 BRSK2
NPM1 GFPT1 SNRNP200 EIF2A APBB2 MDH2 PLEKHA1 GPATCH2 ARFGAP3 SPC24 PRAG1 CFL1 ITGA2 MPHOSPH10 STAG2 CNTN6 DCP1A PPA2 CNNM3 H1-5 TDP1 GCFC2 GPSM1 PPP1R12C RNF213
SRRT ACBD5 SMTN KCNH2 SETX PIKFYVE RAB1A HDGF HDAC4 RETREG3 CEP76 DOCK5 PRRC2C RIC8A PHC3 MPHOSPH8 RAPGEF2 MLLT6 TMEM87A KIRREL1 TXNL4A RBM7 MIER3 H3C13 PRKDC
GTF2B PHIP TMEM26 PLEKHA7 LRCH4 DDX20 TENT4B PGM3 PAK2 PPIP5K2 INF2 EPS15 WASHC2C SLC23A2 PFN1 MZT2B CDC23 LNPEP ENC1 SUB1 CD3D NBN CD109 GMPS ELK1
HPS5 CIZ1 SFPQ TASOR ALYREF BNIP2 BORA SALL2 PRIMPOL AFTPH TRIM24 ISL2 TJP2 HIRA TLN1 CD1B ARID4A SMARCC1 PURB EIF2S1 ARPC1A BST2 NOC2L IRF2BP1 TFRC
BCL9 H3-3B EVI2B TP53BP2 PLXNB1 PDZD7 RFC1 HACD3 MGA ABCF1 SLC4A1AP STK26 PIK3R2 KRI1 ADD1 JUND PDE7B TBC1D9B PTPN18 HNRNPK EIF4G2 PWP1 AFF4 PAPOLA CHTF18
ANKRD27 ARHGAP25 PHC1 MRTFB PWP2 CIRBP GOLGA5 ETS1 RER1 TCF20 RPS3 CNTNAP2 EPB41 MAST3 ATXN7L3 BBX STRN3 PHF8 RIC8B EIF2S2 PPFIBP1 MCM3 PPIA PRPF38A SORBS3
SGPL1 DCTN1 PTPN11 TNFAIP3 LRCH3 PHACTR4 NUP50 RAD50 CIAPIN1 ARFGAP2 AFF1 CDK7 DYNC1LI1 PTK7 LARP1B TMF1 LATS1 PHF21A SEPTIN5 CGN EXOSC2 CREB1 RBM23 UBFD1 CLINT1
CARMIL2 NRDC RNF214 EI24 NEDD4L JPT2 FLNB PIK3R1 IKZF2 ARHGDIB PACC1 CNOT2 SHANK3 GOLGB1 TKT NOC3L AFDN COASY CHAMP1 TMEM192 CHD9 CERT1 POLA1 TUSC2 STK39
BCL11A BUB1 P2RY8 GPATCH8 PA2G4 COX6C RICTOR TNFRSF8 ROCK2 PRPF6 ADAM10 OGA ASF1A PAICS SLC29A1 RIF1 ATG7 DNMT1 MTBP CRIP2 DNAJC1 HSPA14 CDK11A LPP CTCF
RAD54L2 TFIP11 SMARCD2 ICAM3 SMG7 SETMAR DCAF5 TDRD3 RIOK1 JUNB BMP2K PPFIA1 HMGN1 FLVCR1 NDRG2 R3HDM2 KIF2A NFIX HJURP KIDINS220 ANXA6 RPS6KC1 U2AF2 SACS LSM14A
BRME1 OXSR1 TNIK RNF4 CDCA2 STK10 CASP8AP2 GIT2 MBD3 BAP1 GSK3B SNRK SETD2 SHKBP1 CLMN LIN37 CPSF6 BCAR3 PTPRA THY1 MSL3 NDUFS3 HNRNPA2B1 PSMA5 TLE2
SEC16A SCAP HIRIP3 CCNT2 PABPN1 MAPK14 SSB PRKACB ARID4B CIT RBM15B NDRG3 DOCK4 NEMF CEP250 CLNS1A PRKCI BRD2 CD5 LMNB2 PTPRF NUP107 MTMR3 BICD2 MPZL1
SRCAP ARPC3 MCM4 EPN1 PAG1 PFAS CSNK1D HBS1L KHSRP HMG20A ARHGEF11 COA8 TPPP HECTD4 MDN1 DCP2 DDX21 LUC7L3 MYH9 ANAPC2 ITGB1 GSDMD PHF6 ATP11C PPP6R1
CUX1 HSPA4 CD96 SUZ12 AAGAB RAD23A ASXL2 CBLL1 H4C14 MKI67 HNRNPUL1 MAP9 FRA10AC1 GGA2 PPP1R12A DIDO1 RANGAP1 TMIGD2 ABL2 RBM3 TTLL12 CHD1 PTPN7 TBC1D22B SLC12A6
SNAPC5 SRC STRIP1 SEC24B ACACA MICAL1 CENPV FERMT2 RALGAPA1 CCDC88A TLE4 HUWE1 PURA METTL2B MPRIP BZW1 ATP5F1A KDM2B TMEM230 TOB1 TNRC6C GRK6 FKBP5 TRERF1 CDKN2AIP
MTDH HNRNPA1 MCM7 TAGLN2 PPFIBP2 BRPF1 AKT1S1 AMPD2 NBAS RBM33 MRPS16 FMNL1 ATL2 KIF21A DKC1 DNAJC8 CBFA2T3 TXNDC9 ELAVL1 TMEM87B CENPC TRAFD1 SRP72 ARHGAP32 BRD3
SBNO1 CCNYL1 EVL OSBP MYH10 PHF10 CPSF2 PTPRC HNRNPU MTA1 BIRC2 PXK IQGAP2 BTN2A1 NSFL1C SIRT1 LIG3 PRKCA CLSPN PINX1 RB1 KANSL3 PRP4K NUP93 DDX42
HDAC3 GAB2 UBE2O NR2C2 HSD17B4 NACA3P RPL14 STX6 FKBP15 NCOA5 TXNRD1 RAI1 SAMD1 COPA CD48 CAPG NCOR1 ALKBH5 FOXK2 PDIA6 ACIN1 RC3H2 H4C13 RPS19BP1 ANKRD11
CHEK1 SSBP4 CPD STK3 JAM3 SNTB2 PI4K2A TP53I11 CEP43 SQSTM1 MLLT3 MLLT10 MCC H3C15 DOCK7 UBR4 BPIFB6 LAX1 SIX6 RFFL SASH3 CAMSAP2 TRMT2A GRB10 NDUFAB1
TOPORS PHKA2 ITGA5 CNOT4 CD28 AFF2 EME1 CUL4B RBM14 NEK4 TAF9B STRN CD207 IRAK4 TERF2 UBR5 FAM120A INTS1 TJAP1 PALLD FBXO4 TBC1D5 CSNK1G2 GZMH HSF1
SLAIN2 TTC14 FYB1 LIN9 GCSAM IGSF8 ATP2A3 GNL3 REEP1 NCAPD3 TMED10 IFT140 DHX16 MATR3 GIT1 RNF169 NMD3 MED14 RALY SP100 PRCC NEDD1 PKP4 TNIP1 RFTN1
PATL1 FLNA ABRAXAS1 NLK PTPRU PACS1 CLASRP NOP58 CEP89 TAF4 FEN1 NIN ERCC6L CALM2 PKM STAT5B CCNL2 SPTAN1 UCKL1 ATP11B HNRNPH2 BCL7C NHERF1 CUX2 TRPT1
CCDC86 ABHD17A BUD13 DDB2 EXOC4 OBI1 MFF CLASP1 DVL2 SGTA CLPX KAT7 RCSD1 DOCK2 ITPR3 TTK SLC4A2 PXN CPSF4 IL2RG ITGAL NIBAN2 AMBRA1 PRPSAP2 SMG1
LRBA MED13L JAK3 GLE1 LDB1 NUP133 FZR1 MAP3K10 STX10 NET1 ABHD17AP1 POP1 AP3B2 ATF1 ARID1B THUMPD1 C1orf198 CEP131 RADIL CCAR2 SLC4A7 PGRMC2 SVIL NISCH DDX41
TSLIG2 P2RY11 PSME3 PPP4R2 SLBP RAP1GAP2 SMN1 TBC1D1 MED12 SRPK2 CORO1A CDCA8 CTNNA1 MINK1 PPP1R9B NR3C1 TRIO RAB3GAP1 PCF11 C1QBP RBM25 HPS4 MAP4K4 NFIA SLX4
RPL18A CD83 PPP6R3 FNBP1 GSDME NUP35 MAF1 UBE2E2 NUCKS1 KIF1C SMCR8 CDK13 RBM17 G3BP2 PRPF3 ABCC1 RAD18 PHF2 IPO8 SMG6 SLC1A5 CRTC1 HEBP2 CLIP1 HASPIN
RAB3IP NRBP1 TBC1D12 ARHGAP12 QRICH1 MED4 CDC27 MPP2 SYNJ1 SPTBN1 SPEN PPP6R2 MAP3K3 TOM1 SHC1 RAB11FIP1 FLI1 MADD CTTN CDK1 TFDP2 MYO18A TOPBP1 PER1 SOS1
TCF12 ARHGEF26 ANAPC5 ADNP GOLGA4 TOB2 SRRM1 AKIRIN2 NOB1 GIGYF2 PTGES3 CTDSPL2 IGF2BP3 TAF1 SUGP2 POGZ H4C5 KPNA4 MDM2 GAS2L1 GSK3A HIVEP1 POLR1G PKN1 RBBP4
FXR1 PFKFB3 KRT1 CCDC61 COL6A2 MTMR14 RBM27 RASAL3 HDAC7 SENP5 PIEZO1 MICALL1 PROM2 EDC4 PDE12 MYO5A SEMA4D EIF2AK2 ING5 COIL TIAM1 MIR1244-1 NKAP NCBP1 MCM2
GRAMD1A CTIF U2SURP DOK1 RPLP2 IKBKB SMARCA2 ARHGEF2 SMNDC1 KHDC4 MOCS2 IRF2BPL TSC2 MSN RBMS2 PGAM1 NAA15 SND1 DHCR7 GAPVD1 SCAF4 SASS6 DLG1 RNF34 FAM76B
SCAF11 FTSJ3 RERE PUSL1 ASMTL RSPO4 SNX2 ANLN CEP55 MAPT UBR1 UBXN1 JUN SSR1 RRP9 CAAP1 BCL7B BCR DNPH1 CNOT12 MYO9B NOLC1 ANKLE2 MTMR9 SIRT3
BCL11B KLC3 DENR DNTTIP1 KIF2C EEF1B2 NFIC CD226 HMBOX1 PI4K2B POLR1A KISS1 LIMD1 CLDND1 ATP8A1 SV2A NOL8 ELOA CDC50A PMPCB RANBP2 MFAP1 RNF130 HSPD1 BRD1
TDRD7 TMEM184B STAU2 FRMPD4 HDAC1 APBB1IP EOMES BCOR RPRD1B PPIL4 NSUN2 KDM5A MAP2K2 TMEM9 PSMF1 LMO7 CHTF8 PCBP2 CWF19L2 HERC2 NECTIN1 BAG6 SIPA1L1 PSMC4 NFATC2IP
IMPA1 DSN1 DPH2 CAMK2D SLC12A4 SLC25A46 GBF1 CDK6 GTF2I PNKP ARHGAP5 GYPC ETV6 PDIA3 THOC5 IFT38 TPMT NAP1L1 ATF4 PTPRS UBASH3A OSBPL8 CKAP2 RING1 RBM12
ATP5F1B BCL2L2 SIRT2 ITPRID2 CDC5L UBE4B PLEC ARHGAP9 EIF3F AP2A1 BRD8 ATP5IF1 AKAP11 CHAF1A CSTF2T PSMD2 MED13 POLA2 CBL GNL1 PRKD2 NIPBL CIRSR DDX10 ARHGEF16
PDLIM1 SETD1A PSMD14 ARFIP1 BAZ1A STAG1 DYNC1H1 EAF2 PARD3 SH3KBP1 CYB561D2 FRYL PPME1 EIF3J SIN3A CENPF RMDN3 KDM3B IFNAR1 TSHZ3 HNRNPC TRIP11 PLCG1 NFATC2 SLC26A6
CSRP1 ABLIM1 TEC MAP3K4 FBRSL1 MIS18BP1 FUS SULT4A1 NFRKB TAF3 FGD3 NFIL3 SLC24A1 LSAMP RBM15 ACBD3 TROAP SYTL1 NDUFV3 BYSL PHF23 SMARCE1 RPL31 SSX2IP PASK
DDX51 PHF12 MYEF2 C2CD5 PANK4 GORASP2 TRAF5 EPB41L5 ALCAM PDPK1 MEPCE TPI1 DCP1B PSIP1 SBF1 SEPTIN2 PPAN MAP4K1 DDX24 EIF3B POU3F2 ARHGEF6 H4C6 SLC39A14 DNAJA1
KIF21B TRAPPC12 RUBCN TACC1 FADD CYBRD1 SLC7A6OS MAP1A SNRNP70 CDCA3 TBC1D2B NDRG1 CAD MAPKAPK5 NOP56 RIPK1 ARFGEF2 ELK4 CCDC25 SNORA29 CD1C ELP3 ARL6IP4 RCOR3 METTL3
SSBP2 H4C4 SUDS3 CR2 MIDEAS DOCK11 RAB8B TOR1AIP1 RACGAP1 MUS81 CHD7 STK11IP BZW2 SELL
